phosphatase activator activity (GO:0019211)
Danio rerio, FishEnrichr library GO Molecular Function 2018

Set type: genes annotated to a Gene Ontology molecular function

Genes (9):
ppp2r5ca, phactr4b, phactr4a, ppp2r5a, ppp2r5cb, ppp2r5eb, ppp2r5ea, ppp2r5b, ppp2r5d
